# ONECUT2 (one cut homeobox 2)

Organism: Homo sapiens
Source: ChEA3 tissue library, circulatory
Content: genes co-expressed with the factor in samples of this tissue

Co-expressed genes (300):
POU3F2, HOXC12, POU3F3, SP8, FRG2C, RP11-98E6.1, SOX1, LLPHP2, HOXA13, SOD2P1, DLEC1P1, HOXC11, HS3ST4, SKOR2, ZNF8-ERVK3-1, RP11-545M17.2, PTPRN, STXBP5L, HOXD13, ST6GALNAC5, MANBA, RP11-49I11.3, HTR7, ZFHX3, HOXD10,
CTD-2301A4.3, RPGRIP1, SNAI3, ENPP7P8, SSXP10, CTD-2375G15.1, TENM4, CHCHD4P5, AC004945.1, RP11-792A8.3, GABRA5, IFNE, GABRQ, SLC22A3, EIF5P1, LRP1B, RP11-212D19.4, FOXB2, CCT4P2, COX7CP1, RP1-217P22.2, RP11-767N6.2, NALCN, RP11-296O14.2, ALK,
ZNF101P2, GALNT11, LAMC2, CTC-498M16.3, TRHDE, CTD-2278B20.1, LPAL2, RGPD2, AC005517.3, LCT, RP11-178C3.6, RP11-496H1.1, OR10AE3P, EEF1A1P39, KRT18P62, ZNF81, RP4-612B18.3, RP11-73E6.2, MRPL37P1, ATP2B1, RP11-829H16.5, RFX4, RP11-577H5.1, COL11A1, FAM209B,
RP11-454H13.1, C9orf50, TRGVB, UGT2B15, AL353898.1, RFPL2, AL355480.3, AC208162.1, AC225828.1, AC254847.1, AC010150.1, RP11-77K12.7, TBCAP3, RP11-161H23.8, AC254995.1, CH17-262O2.2, EIF1P4, RP11-537I16.2, AC011816.1, ARSF, IL27, RP11-640N20.1, TRAV26-1, AC087651.2, SUMO1P1,
RPL30P1, TRBV14, KB-1410C5.4, OFD1P13Y, HIF1AP1, CCNT2P1, TRAJ26, OTUD7A, RAD1P2, HPCAL4, CRIP1P4, ALG10, TRAJ53, OR5K2, CTD-3141N22.1, PABPC1P5, CLECL1, ZNF165, AL138479.3, H2BW1, TRAV13-1, CD1C, TSPAN32, CXorf65, APOOP5,
ATP13A5, FXYD7, PABPC1P3, ZNF701, RP3-403A15.1, RP11-328L11.1, ARSI, KRASP1, IPMKP1, CTD-2017D15.1, RP11-478C6.4, AF277315.13, RP3-323K23.3, CYCSP55, ABCG5, CYP2D7, RP11-532F6.2, CCL15, RP11-187E13.3, RPL7AP12, RPS29P13, RP11-307O1.1, PHB1P19, HSPE1P18, NSRP1P1,
RP5-1053E7.2, RP13-483F6.2, CTSG, CRIP1P2, FCER1A, CDH18, RP11-356M17.1, ABHD17AP3, TRGV3, TNFRSF18, AKR1C7P, STON1-GTF2A1L, KRTCAP3, AMZ2P2, RP11-511B7.1, RP11-249C24.12, MYL11, RPL38P4, AF165138.7, NIPA2P2, RP11-439K3.4, ZNF57, FPR2, RP11-10G15.4, RP11-206L10.8,
HPGDS, RP11-262M14.2, CLEC4A, GHRL, AC090154.1, RP3-437C15.1, AF224669.3, S100A8, CTB-51E13.1, RP4-539M6.18, RP11-164N20.2, CYP2F1, RP11-1J11.1, RP11-753C18.8, RP11-666A8.11, FGF21, RP11-167N24.3, RP11-344N17.11, EIF1P5, RP11-104C4.6, RP11-613M10.8, ZNF14, TMEM210, PDCD1, FAAH2,
AC104843.4, RP11-108B14.4, SMPD4P1, CCL19, ELOCP32, SNRPGP1, COX4I1P2, PROX2, AC006445.6, OR8S1, CYCSP46, AC073551.1, RGL4, RPL23AP58, TMEM92, BEST2, OR1J1, CELA2A, SMIM1, NDUFB4P9, MIA2, RP11-490K7.4, H2BW2, RPL21P40, DEPDC5,
IGHVII-28-2, RP11-144C15.1, RP11-490D19.8, RP11-502F1.2, AC105052.1, RP11-254B13.4, CYP2W1, RP11-365O16.1, OTOG, RP11-170N16.2, RP4-736I12.1, RP11-654E17.2, CTLA4, RP11-216N21.1, MRPS21P3, HLA-DRB2, RP11-504P24.5, RP11-209A2.1, CHUK, RP11-290D2.5, XXBAC-BCX105G6.12, PAX3, ABTB3, RP11-497K15.1, DDO,
NOVA2, RP11-91I11.1, SCN2A, PPIAP20, USP9YP3, RP11-122C5.2, NPIPA3, COQ10BP2, SNX25, CCDC77, RP11-686D22.6, CASP16P, RP11-451M19.2, RP11-259P15.1, CTD-2651B20.5, HNRNPA1P3, CDHR1, RP11-270C12.3, AC006445.7, TRAF6P1, DSG3, CTD-2110K23.1, QTGAL, RPS3AP1, FRG1KP,
DMBT1L1, TIMM17BP1, AC096649.1, CFAP96, RP11-183C12.1, RP11-25H11.1, FMO4, RP11-487E1.2, PITX2, LYLDT1, RP11-157F20.1, CFAP52, RGS13, ELAVL2, RP11-193F5.4, TRGV2, RP11-436J20.1, RP11-723O4.6, C10orf143, KLK7, RPL36AP6, DYNLL1P6, RAC1P1, AC005086.1, CTC-463N11.1
